endochitinase activity
Homo sapiens, Gene Ontology annotations

Catalysis of the hydrolysis of nonterminal (1->4)-beta linkages of N-acetyl-D-glucosamine (GlcNAc) polymers of chitin and chitodextrins. Typically, endochitinases cleave randomly within the chitin chain.

Identifier: GO:0008843
Synonyms: 1,4-beta-poly-N-acetylglucosaminidase; chitinase; chitodextrinase; poly-beta-glucosaminidase
Parent terms: is a chitinase activity
Aspect: molecular function
Evidence codes: IDA direct assay; IEA electronic annotation

Genes annotated directly (2):
- CHIA (chitinase acidic): enables, IEA
- CHIT1 (chitinase 1): enables, IDA PMID:19725875; IEA
